Disease: spinocerebellar ataxia 19/22
Species: Danio rerio
Database: Alliance of Genome Resources disease annotations
Description: An autosomal dominant cerebellar ataxia that is characterized by mild cerebellar ataxia, cognitive impairment, myoclonus and tremor.
Identifier: DOID:0050970
Synonyms: SCA19; SCA22; spinocerebellar ataxia 19; spinocerebellar ataxia 22; spinocerebellar ataxia type 19/22
Parent terms: is a autosomal dominant cerebellar ataxia
Evidence codes: IEA electronic annotation

Associated genes (1):
- kcnd3 (potassium voltage-gated channel subfamily D member 3): implicated via orthology, IEA based on KCND3 (Hsa)
